alkanesulfonate transmembrane transport
Pseudomonas aeruginosa PAO1, Gene Ontology annotations

The directed movement of an alkanesulfonate into, out of or within a cell, or between cells, by means of some agent such as a transporter or pore. Alkanesulfonates are organic esters or salts of sulfonic acid containing an aliphatic hydrocarbon radical.

Identifier: GO:0042918
Parent terms: is a organic acid transport; is a transmembrane transport; is a sulfur compound transport
Child terms with annotated genes: taurine transmembrane transport (1)
Aspect: biological process
Evidence codes: IEA electronic annotation

Genes annotated directly: involved in, IEA (8):
PA0185 PA2295 PA2327 PA3442 PA3443 PA3448 PA3936 PA3937
